# acetylglutamate kinase activity

Organism: Candida albicans SC5314
Source: Gene Ontology annotations
Aspect: molecular function
Evidence codes: IBA biological aspect of ancestor; ISS sequence or structural similarity

Catalysis of the reaction: ATP + N-acetyl-L-glutamate = ADP + N-acetyl-L-glutamate-5-phosphate.

Genes annotated directly (1):
- ARG5,6 (bifunctional acetylglutamate kinase/N-acetyl-gamma-glutamyl-phosphate reductase): enables, ISS PMID:9043106; IBA

Identifier: GO:0003991
Parent terms: is a kinase activity; is a phosphotransferase activity, carboxyl group as acceptor
